Organism: Homo sapiens
Source: Harmonizome dataset PFOCR Pathway Figure Associations 2024
Set type: pathway
Association: protein-pathway associations extracted from figures in published literature
Measurement: association by literature curation

Genes (9):
JAK1, IRF3, IRF7, TYK2, IRF5, STAT1, SOCS3, SOCS2, STAT2

Gene set: PMC2967585__F9
Mechanisms involved in alcohol-mediated suppression of type I IFN pathway in human hepatocytes (Pathway Figure Optical Character Recognition, )
Study: PMC2967585
Link: https://pfocr.wikipathways.org/figures/PMC2967585__F9.html
